# PMC2689134__F4

Organism: Homo sapiens
Source: Harmonizome dataset PFOCR Pathway Figure Associations 2023
Set type: pathway

Pathogenesis of holoprosencephaly (Pathway Figure Optical Character Recognition, )

Genes (14):
SMAD4, SMAD2, SMAD1, SMAD3, FOXH1, SMAD5, SMO, BMPR2, ACTR1B, CRIPTO, NODAL, NOG, SHH, GAS1

Study: PMC2689134
Link: https://pfocr.wikipathways.org/figures/PMC2689134__F4.html
